# cone-rod dystrophy

Organism: Caenorhabditis elegans
Source: Alliance of Genome Resources disease annotations
Evidence codes: IEA electronic annotation

A retinal degeneration that characterized by progressive deterioration of the cone and rod photoreceptor cells.

Associated genes (4):
- unc-10 (Rab-3-interacting molecule unc-10): implicated via orthology, IEA based on RIMS2 (Hsa)
- crb-1 (uncharacterized protein): implicated via orthology, IEA based on CRB1 (Hsa)
- unc-119 (Protein unc-119): implicated via orthology, IEA based on unc119c (Dre)
- gpa-16 (Guanine nucleotide-binding protein alpha-16 subunit): implicated via orthology, IEA based on gnat2 (Dre)

Further genes annotated to more specific terms (25):
- abt-2 (ABC transporter domain-containing protein)
- adm-2 (Disintegrin and metalloproteinase domain-containing protein adm-2)
- C33A11.2 (Aa_trans domain-containing protein)
- ceh-37 (Homeobox domain-containing protein;Homeobox protein ceh-37)
- ceh-8 (Homeobox domain-containing protein;Homeobox protein ceh-8)
- cnnm-1 (Metal transporter cnnm-1)
- cnnm-2 (Metal transporter cnnm-2)
- cnnm-3 (Metal transporter cnnm-3)
- egl-19 (Voltage-dependent L-type calcium channel subunit alpha)
- F11E6.6 (uncharacterized protein)
- gcy-1 (Receptor-type guanylate cyclase gcy-1)
- gcy-14 (Receptor-type guanylate cyclase gcy-14)
- gcy-2 (pseudo)
- gcy-20 (Receptor-type guanylate cyclase gcy-20)
- gcy-22 (Receptor-type guanylate cyclase gcy-22)
- gcy-27 (Receptor-type guanylate cyclase gcy-27)
- gcy-3 (Guanylate cyclase;Receptor-type guanylate cyclase gcy-3)
- glo-4 (X-linked retinitis pigmentosa GTPase regulator homolog)
- mks-5 (Protein fantom)
- odr-1 (guanylate cyclase)
- pitp-1 (DDHD domain-containing protein)
- prmn-1 (PRoMiNin (5-transmembrane domain glycoprotein) homolog)
- rab-28 (Ras-related protein Rab-28)
- ttll-5 (Tubulin polyglutamylase ttll-5)
- ttx-1 (Homeobox protein ttx-1)

Identifier: DOID:0050572
Synonyms: cone-rod degeneration; cone rod degenerations; cone-rod dystrophies; cone-rod retinal dystrophies; cone rod retinal dystrophy; CORD
Parent terms: is a monogenic disease; is a fundus dystrophy; is a Hereditary Eye Diseases
Child terms with annotated genes: cone-rod dystrophy 21 (2); cone-rod dystrophy 24 (1); cone-rod dystrophy 2 (2); X-linked cone-rod dystrophy 3 (1); X-linked cone-rod dystrophy 1 (1); cone-rod dystrophy 5 (1); cone-rod dystrophy 6 (8); cone-rod dystrophy 3 (1); cone-rod dystrophy 13 (1); cone-rod dystrophy 11 (1); cone-rod dystrophy 12 (1); cone-rod dystrophy 9 (1); cone-rod dystrophy 18 (1); cone-rod dystrophy 19 (1); Jalili syndrome (3)
